Organism: Mus musculus
Source: miEAA, miRBase Seed family mature

microRNAs (1):
- mmu-miR-3085-5p

microRNA set: GGUGCCA
